Organism: Xenopus tropicalis
Source: Gene Ontology annotations
Aspect: biological process
Evidence codes: IBA biological aspect of ancestor; IEA electronic annotation; ISS sequence or structural similarity

Genes annotated directly (4):
- ciao3: acts upstream of or within, ISS
- hspa9 (heat shock protein family A (Hsp70) member 9): involved in, IBA
- nfs1 (NFS1 cysteine desulfurase): involved in, IBA
- nubp1 (nucleotide binding protein 1): acts upstream of or within, IEA; ISS

Genes annotated directly: acts upstream of or within, IEA (4):
ciao1, iscu, ndor1, nfu1

Genes annotated directly: acts upstream of or within, IEA | involved in, IBA (7):
- ciapin1 (cytokine induced apoptosis inhibitor 1)
- fxn (frataxin)
- isca1
- isca2
- lyrm4 (LYR motif containing 4)
- nubp2 (nucleotide binding protein 2)
- nubpl (nucleotide binding protein-like)

Further genes annotated to more specific terms (2):
glrx3 hscb

GO term: iron-sulfur cluster assembly
The incorporation of iron and exogenous sulfur into a metallo-sulfur cluster.
Identifier: GO:0016226
Synonyms: iron-sulphur cluster assembly
Parent terms: is a metallo-sulfur cluster assembly
Child terms with annotated genes: [2Fe-2S] cluster assembly (3); [4Fe-4S] cluster assembly (2)
